Organism: Homo sapiens
Source: Enrichr library Rare Diseases AutoRIF Gene Lists
Set type: genes associated with a disease
Resource: https://amp.pharm.mssm.edu/geneshot/

Genes (26):
ABO, AGA, ATM, BCR, C3, C5, CLTCL1, COIL, HGS, ICAM1, IDE, IL10, LPA, LZTR1, MAL, PDF, PTS, PVR, RHO, RPE, SARAF, SRI, TBX1, TF, TNF,
VIP

Gene set: Pulmonary atresia with ventricular septal defect
